Gene list: PMC6151027-12864 2018 5080 MOESM3 ESM.xlsx-E16 Vs E20 814 AR-DEGs-Symbol AR
Species: Homo sapiens
Database: Enrichr library Rummagene transcription factors
Study: PMC6151027
Set type: gene sets mined from supplementary tables of open-access papers
Resource: https://rummagene.com/

Genes (831):
ABCB1, ABCC3, ABCC4, ABCD2, ABCD3, ABHD5, ACADSB, ACBD7, ACHE, ACMSD, ACOT11, ACOT9, ACOX1, ACSL5, ACSS3, ACVR2B, ADAM12, ADAMTS17, ADAMTS5, ADAMTS9, ADGRG2, ADH1A, ADH1B, ADH1C, ADIPOQ,
ADSL, AFMID, AGK, AGL, AGMAT, AGPAT3, AGPAT4, AGXT2, AHNAK2, AHR, AK3, AKAP12, AKAP9, AKR1D1, ALAS1, ALDH1A2, ALDH1A3, ALDH9A1, ALDOC, AMDHD1, AMT, AMY1A, AMY1B, AMY1C, AMY2A,
AMY2B, ANAPC5, ANG, ANGPTL3, ANLN, AP1S3, AP2A2, APOA4, ARHGAP11A, ARHGAP15, ARHGAP19, ARHGEF18, ARHGEF3, ARL6, ARNT2, ARSB, ASB13, ASCL1, ASPM, ATL1, ATOH8, ATP2A2, ATP2B2, ATP7B, AURKA,
AZIN1, BACH1, BARD1, BASP1, BCKDHB, BCL2L1, BCL6, BDH1, BHLHE40, BID, BIRC5, BLTP1, BMP5, BMP6, BORA, BPGM, BPHL, BRCA1, BRCA2, BUB1, BUB1B, BUB1B-PAK6, C1GALT1, C1GALT1C1, C1QA,
C1QTNF12, C1R, C1S, C7, C8B, CA10, CA13, CA2, CA4, CA8, CA9, CABIN1, CACNA1D, CAD, CALN1, CAMK2N1, CCDC15, CCDC178, CCDC80, CCN1, CCNA2, CCNB2, CCNB3, CCNE2, CCNF,
CCNG2, CCPG1, CD276, CD34, CD74, CD99, CDC14B, CDC14C, CDC20, CDCA3, CDCA4, CDK1, CDKN3, CDT1, CENPC, CENPE, CENPF, CENPH, CENPI, CENPK, CENPL, CENPM, CENPN, CENPP, CENPQ,
CENPS, CENPS-CORT, CENPU, CENPV, CENPW, CEP170, CEP192, CEP55, CEP78, CEPT1, CFH, CFI, CHAC1, CHAF1A, CHAF1B, CHDH, CHKA, CHODL, CHRFAM7A, CHRNA7, CIP2A, CKAP2, CKAP5, CKS1B, CKS2,
CLOCK, CLYBL, CNDP1, CNOT6, CNPPD1, COCH, COL12A1, COL18A1, COL8A1, COLEC12, COMTD1, COQ10B, COX8A, CPNE1, CPT1A, CREB3L2, CREBL2, CREM, CRIM1, CRTC1, CSNK1G1, CTH, CTNNA2, CTNND2, CUL4A,
CXCL12, CYB5R2, CYP1B1, CYP4V2, DCBLD1, DCK, DCTD, DCX, DDA1, DDX5, DDX50, DECR1, DEPDC1, DGKQ, DGUOK, DHFR, DHFR2, DHTKD1, DHX29, DIAPH3, DIO2, DIO3, DLGAP5, DMGDH, DNA2,
DNAI7, DNAJB9, DNAJC12, DNAJC25, DNAJC25-GNG10, DNAJC3, DNAJC9, DNMT3B, DRC7, DRD4, DSCC1, DSP, DTL, DUSP16, DUT, DYNC1I1, DYNLRB2, DYNLT1, E2F8, EAF2, ECHS1, ECT2, EDEM1, EDNRA, EIF6,
ELOVL6, EML4, ENOX1, EPB41L5, EPB42, EPCAM, EPS8L2, ERCC6L, ERI2, ERO1B, ERRFI1, ESCO2, ESPL1, ETFBKMT, ETFDH, ETNK2, ETNPPL, ETS1, EXO1, EZH2, F9, FABP1, FABP5, FABP5P3, FABP7,
FAH, FAM107B, FANCC, FANCL, FARP1, FBH1, FBLN1, FBN2, FBXO39, FBXO9, FEN1, FETUB, FGF19, FGFR1OP2, FIGN, FKBP10, FKBP1B, FKBP5, FOXP2, FREM1, FRK, FST, FSTL1, FUT8, FZD2,
FZD3, G2E3, GABARAPL1, GABARAPL3, GADD45B, GAPVD1, GART, GAS2, GATM, GCAT, GCDH, GCNT4, GGT5, GIGYF2, GINS1, GJA1, GMNN, GNG4, GNPNAT1, GOLGA3, GOLIM4, GOLM1, GOT2, GPR39, GPX4,
GRB10, GREB1L, GRHPR, GRK5, GSTT1, GSTZ1, GTSE1, GUCY1A1, H2AZ1, HAAO, HABP2, HAGH, HASPIN, HAUS1, HAUS6, HAUS8, HBEGF, HDAC1, HDAC11, HDAC9, HEBP1, HEMGN, HERPUD1, HGD, HIGD1A,
HJURP, HMGB2, HMGCLL1, HMGCS1, HMGN2, HMMR, HOOK1, HPGDS, HPS5, HPX, HS1BP3, HSPA13, HSPH1, HYCC1, ICE2, IDH2, IFRD1, IFT80, IGFBP2, IGFBP4, IL1R1, IL33R, IMPA2, INCENP, INSIG1,
IP6K2, IQSEC1, IRF2, IRF6, IRF8, IRS4, ITFG2, ITGA6, ITGB3BP, ITIH3, IVD, JAKMIP2, JAZF1, JPT1, JUN, KAT2B, KAT7, KCNK4, KCNK5, KIAA0232, KIF11, KIF14, KIF15, KIF18A, KIF20A,
KIF23, KIF2C, KIF4A, KIF4B, KLB, KLF10, KLF11, KLF13, KLF6, KLF9, KLHL3, KMO, KNL1, KNSTRN, KNTC1, KPNA2, KRT7, KRTAP10-1, KRTAP10-10, KRTAP10-11, KRTAP10-12, KRTAP10-2, KRTAP10-3, KRTAP10-4, KRTAP10-5,
KRTAP10-6, KRTAP10-8, KRTAP10-9, KYAT1, LAP3, LDHB, LDLRAD4, LGALS2, LIMD1, LIMD2, LIPC, LIPI, LMNB1, LONRF1, LPAR6, LPGAT1, LPIN1, LPIN2, LPL, LRBA, LRRC17, LRRC40, LRRC52, LRRCC1, LUM,
LY75, LY75-CD302, LYVE1, MAB21L2, MACROH2A2, MAD2L1, MAN1A1, MAN1B1, MAP1LC3A, MAP3K5, MAP7D2, MAPDA, MARCKS, MASP2, MBD3, MBNL2, MCF2, MCFD2, MCM2, MCM3, MCM5, MCM6, MCPH1, MCTP2, MCUB,
MDFIC, MED9, MEP1B, MFN1, MGARP, MGME1, MGP, MGST3, MIB2, MID1, MIS12, MKI67, MLIP, MND1, MOB3B, MPP1, MSMO1, MSRB3, MTFR2, MTHFR, MTUS1, MYBL1, MYCN, MYD88, MYH15,
NAALADL2, NAB1, NARF, NASP, NAV2, NCAM1, NCAPD2, NCAPD3, NCAPG, NCAPH, NCKAP5, NCOA7, NDC80, NDUFV2, NEBL, NEGR1, NEK2, NFYC, NLN, NOS2, NR0B2, NREP, NRP1, NSDHL, NT5C2,
NT5C3A, NT5C3B, NTRK2, NUDT14, NUDT15, NUF2, NUP210, NUP43, NUSAP1, OLFM1, ORC1, ORC4, ORM1, ORM2, OSMR, OXCT1, PAH, PAICS, PAK6, PALLD, PALMD, PARVB, PBK, PCTP, PCYT2,
PDK1, PDLIM4, PER2, PEX6, PFDN1, PGRMC1, PHACTR2, PHC1, PHOSPHO1, PIGL, PIGV, PIK3IP1, PIWIL1, PKIA, PKP2, PLA1A, PLA2G12A, PLA2G15, PLA2R1, PLCH1, PLCXD1, PLEKHA7, PLK1, PLK4, PLPP3,
PMEPA1, PMFBP1, POC1A, POF1B, POLA1, POLQ, POLR2B, PON2, POPDC1, POR, POSTN, POU2F1, PPARGC1A, PPAT, PPIC, PPM1K, PPP1R1B, PPP2R3A, PRC1, PRDX3, PRKAG2, PRKCD, PRKX, PRKY, PROM1,
PRR11, PRRC1, PRRG1, PSAT1, PTGDS, PTPN21, PTPRR, PTTG1, PTTG2, PTTG3P, PYCR3, QDPR, RAB20, RAB40A, RAB40AL, RAB40B, RABGAP1L, RACGAP1, RAD51, RAD52, RAD54L, RALGPS1, RALGPS2, RANBP10, RASD1,
RASGRF2, RASSF9, RBBP4, RBM38, RCBTB1, RELN, RFC2, RFC5, RHAG, RHEB, RHOBTB1, RIDA, RIMBP2, RNF103, RNGTT, RO60, RPL27, RPS14, RRM1, RRM2, RTKN2, RUFY2, RUMY1, RUMY2, RUMY3,
RUMY4, RUNX1T1, S100A9, SACK1D, SALL1, SAMD12, SAMHD1, SAP30, SARDH, SCARB2, SCG3, SDC2, SEC14L1, SEL1L3, SELENOI, SERPINA3, SERPINB10, SERPINF1, SERPING1, SERPINI1, SESN1, SETX, SFRP1, SFXN5, SGK1,
SGO1, SGPP2, SH3BP2, SH3KBP1, SHANK2, SHISA2, SIDT2, SIGMAR1, SKA2, SKA3, SLBP, SLC13A3, SLC16A10, SLC16A5, SLC22A5, SLC25A12, SLC25A21, SLC25A25, SLC25A32, SLC25A4, SLC25A5, SLC2A2, SLC2A5, SLC30A10, SLC33A1,
SLC35E3, SLC38A9, SLC49A4, SLC4A1, SLC51A, SLC6A6, SLCO1A2, SMARCAL1, SMC2, SMC4, SMOX, SMPD3, SMS, SMYD1, SNAI1, SNX10, SNX11, SNX6, SOCS3, SOX17, SOX9, SPART, SPATA13, SPDYA, SPTB,
SPTBN5, SQOR, SRPRA, ST3GAL1, ST6GALNAC2, STC2, STEAP3, STIL, STMN1, STON1, STON1-GTF2A1L, STRIP2, SYDE2, TACC3, TAF15, TALDO1, TASP1, TAT, TBC1D14, TBC1D15, TBC1D7, TBL1XR1, TCF21, TENM2, TERF1,
TESC, TFB1M, TGFBI, THBS4, THPO, THYN1, TIMP3, TIPE1, TK1, TM4SF4, TMEM106B, TMEM116, TMEM123, TMEM135, TMEM200A, TMEM26, TMEM42, TMEM53, TMF1, TMTC2, TNIK, TNNC1, TOM1L2, TOP2A, TOX3,
TP53RK, TPMT, TPX2, TRAFD1, TRIM14, TRIM24, TRIM59, TRIP11, TRIP13, TSKU, TSPO2, TTC13, TTK, TTR, TUBA1C, TUBB1, TUBB2B, TULP1, TULP3, TXNDC5, TYMS, UBE2H, UBE2T, UGGT1, UGP2,
ULK2, UPP2, UROC1, USP4, USP40, USP44, VASH1, VCF1, VCPIP1, VDAC1, VDAC3, VIM, VIPR1, VRK1, VWA8, WDR44, WDR76, WEE1, WIPF1, XBP1, XRCC5, YIPF5, YME1L1, ZBTB16, ZBTB20,
ZFAND2A, ZFAND3, ZFAND5, ZHX1, ZNF521, ZYG11B
